# fatty acyl-CoA hydrolase activity

Organism: Caenorhabditis elegans
Source: Gene Ontology annotations
Aspect: molecular function
Evidence codes: IBA biological aspect of ancestor; IEA electronic annotation

Catalysis of the reaction: a fatty acyl-CoA + H2O = a fatty acid + CoA + H+.

Genes annotated directly: enables, IBA (7):
C31H5.6 F57F4.1 K05B2.4 T05E7.1 T07D3.9 T22B7.7 W03D8.8

Genes annotated directly: enables, IEA; IBA (9):
- C17C3.1 (Acyl-coenzyme A thioesterase 8)
- C17C3.3 (Acyl-coenzyme A thioesterase 8)
- C25H3.14 (Acyl-coenzyme A thioesterase 13)
- C25H3.3 (Acyl-coenzyme A thioesterase 13)
- C37H5.13 (Acetyltransferase;Acyl-coenzyme A thioesterase 8;RRM_2 domain-containing protein)
- D2021.4 (Acyl-CoA thioesterase-like C-terminal domain-containing protein;HotDog ACOT-type domain-containing protein)
- F25E2.3 (Acyl-CoA thioesterase II)
- F42H10.6 (Putative esterase F42H10.6)
- Y87G2A.2 (Acyl-coenzyme A thioesterase 8)

Further genes annotated to more specific terms (3):
hach-1, ipla-7, C45B2.6

Identifier: GO:0047617
Synonyms: acyl-CoA thioesterase activity; acyl-CoA thiolesterase activity
Parent terms: is a acyl-CoA hydrolase activity
Child terms with annotated genes: long-chain fatty acyl-CoA hydrolase activity (2); short-chain fatty acyl-CoA hydrolase activity (1)
